very-long-chain enoyl-CoA reductase activity
Gallus gallus, Gene Ontology annotations

Catalysis of the reaction: a very-long-chain 2,3-saturated fatty acyl-CoA + NADP+ = a very-long-chain (2E)-enoyl-CoA + H+ + NADPH. This reaction is the fourth (reduction) step of the four-step fatty acid elongation cycle in the endoplasmic reticulum that extends fatty acids of C-16 or longer with an additional 2-C unit.

Identifier: GO:0102758
Parent terms: is a oxidoreductase activity, acting on the CH-CH group of donors, NAD or NADP as acceptor
Aspect: molecular function
Evidence codes: IBA biological aspect of ancestor; IEA electronic annotation

Genes annotated directly (2):
- TECR (trans-2,3-enoyl-CoA reductase): enables, IEA
- LOC424491: enables, IEA; IBA
